Set: hsa-miR-4684-3p
Species: Homo sapiens
Database: Harmonizome dataset TargetScan Predicted Conserved microRNA Targets
Link: http://www.targetscan.org/cgi-bin/targetscan/vert_70/targetscan.cgi?mirg=hsa-miR-4684-3p
Set type: microRNA
Association: target gene-microRNA associations predicted using conserved miRNA seed sequences
Measurement: association by computational motif search

Genes (214):
NKX3-1, RBM39, SP4, TPSG1, OLFML3, SALL1, PREP, PPP1R15B, SRSF10, KCNK10, TNR, ST18, UFD1, IHO1, RASSF5, MEF2C, OLFML2A, ANKRD11, PRDM8, SNX13, CSTF3, KCNIP4, TMED10, SLCO2B1, SLC40A1,
MME, FOXC1, L3MBTL3, SLC25A32, SSH1, CLVS1, STK26, ALG9, UBN2, PDE7A, NAV1, TMED2, ZBED4, BCAS1, GALNT6, KLLN, CEP104, CILK1, NUMB, ABCA1, ISL1, ADCY1, CALCR, ZNF772, LAMC2,
CNIH3, ZEB2, EPC2, SLC44A1, AP1AR, ABI2, TNFRSF21, SMAD9, PRKAA2, CPSF6, ZNF526, SETD7, DCAF10, SDC2, FUBP3, CNOT6L, RBM8A, NWD2, SPRY2, HEG1, ST8SIA1, TCEAL8, ADNP, KCNH8, HTR2C,
FMN1, HELZ, EDEM1, PLXNC1, SIRPA, RBM12B, GRHL3, ABHD2, PCDH1, SOX11, QKI, RUNX2, TMT1A, TBC1D15, SIRT5, AFDN, MAFB, GPR12, C1orf21, RORB, MYO1D, ZNF423, UBN1, NFIA, BASP1,
GOLPH3L, LIMCH1, CPEB2, AZIN2, PPT1, ACTC1, EIF5, ZFR, SLC36A2, XYLT2, APBA1, GIGYF2, PDIK1L, UBR1, EIF4B, KCNMA1, NLGN4Y, VPS26B, PTPN3, AZIN1, LAMC1, TMEM107, ANKS1A, SMARCA5, PBX3,
NHS, TOMM70, TPBG, TENM4, LONRF2, NUAK1, SEMA6A, BPNT2, IQCK, GLCE, GLYATL3, PRKD3, ZFX, CACNA1B, SMAD4, CHST11, PSD2, SORBS1, HAPLN4, MYT1, CCDC85A, HOMER2, NAV2, AP5B1, HYCC1,
YAF2, CNR1, RIMS2, CDK13, MARCKS, CAPRIN1, PPM1A, MSRB3, ADCYAP1, ARID4A, FOXP2, DUSP7, ZDHHC1, NR2F2, PDYN, ZFHX4, ANK3, HIPK2, MYCL, SHC3, MAP4K4, NUCKS1, MTAP, CREBBP, FLJ45513,
RBM33, DDHD1, CHIC1, SRSF3, USP46, BMPR2, EXOC5, ZEB1, ZC3H12C, SDC1, ZBTB34, SMCR8, TMEM229B, ZNF148, ADAMTS5, ATP2B2, ZNF470, ONECUT2, FBXO33, FBXO45, VGLL4, ARB2A, SYT9, TET3, SRSF1,
GABRB2, TRPS1, IGF2BP1, PAN3, MAF, ANKFY1, ZNF516, KCTD12, PCLO, TMEM151B, PEAK1, SDK1, SH3TC2, APBB2
